# Tolpropamine H1-Antihistamine Action

Organism: Rattus norvegicus
Source: SMPDB, Enrichment Map gene sets
Note: members projected from human orthologs

Genes (7):
- Gnaq (G protein subunit alpha q)
- Gnb1 (G protein subunit beta 1)
- Hrh1 (histamine receptor H 1)
- Itpr1 (inositol 1,4,5-trisphosphate receptor, type 1)
- Nfkb1 (nuclear factor kappa B subunit 1)
- Plcb1 (phospholipase C beta 1)
- Prkcb (protein kinase C, beta)

Identifier: SMP0062621
